microRNA set: positive regulation of programmed cell death (GO:0043068)
Species: Arabidopsis thaliana
Database: miEAA, GO Annotations indirect mature

microRNAs (1):
ath-miR159a
